Organism: Danio rerio
Source: Alliance of Genome Resources disease annotations
Evidence codes: IEA electronic annotation

Associated genes (5):
- kcnq1.2 (potassium voltage-gated channel, KQT-like subfamily, member 1.2): implicated via orthology, IEA based on Kcnq1 (Mmu)
- cdkn1cb (cyclin dependent kinase inhibitor 1Cb): implicated via orthology, IEA based on CDKN1C (Hsa), Cdkn1c (Mmu)
- sptbn1 (spectrin, beta, non-erythrocytic 1): implicated via orthology, IEA based on Sptbn1 (Mmu)
- cdkn1ca (cyclin dependent kinase inhibitor 1Ca): implicated via orthology, IEA based on CDKN1C (Hsa), Cdkn1c (Mmu)
- kcnq1.1 (potassium voltage-gated channel subfamily Q member 1, tandem duplicate 1): implicated via orthology, IEA based on Kcnq1 (Mmu)

Disease: Beckwith-Wiedemann syndrome
A syndrome characterized by overgrowth (macrosomia), an increased risk of childhood cancer and congenital malformations.
Identifier: DOID:5572
Synonyms: AUTOSOMAL DOMINANT KCNQ1-RELATED DISEASE; BWS; EMG Syndrome; EMG Syndromes; Exomphalos-Macroglossia-Gigantism Syndrome; KCNQ1-RELATED CONDITION
Parent terms: is a chromosomal disease; is a syndrome; is a Multiple Abnormalities
